Golgi vesicle fusion to target membrane
Sus scrofa, Gene Ontology annotations

The joining of the lipid bilayer membrane around a Golgi transport vesicle to the target lipid bilayer membrane.

Identifier: GO:0048210
Synonyms: Golgi-derived vesicle fusion to target membrane
Parent terms: is a vesicle fusion; part of Golgi vesicle transport
Aspect: biological process
Evidence codes: IEA electronic annotation

Genes annotated directly (2):
- NKD2 (NKD inhibitor of WNT signaling pathway 2): involved in, IEA
- RAB8A (RAB8A, member RAS oncogene family): involved in, IEA
